Organism: Rattus norvegicus
Source: Gene Ontology annotations
Aspect: biological process
Evidence codes: IBA biological aspect of ancestor; IDA direct assay; IEA electronic annotation; IMP mutant phenotype; ISO sequence orthology; ISS sequence or structural similarity

Genes annotated directly (9):
- Mir200c (microRNA 200c): involved in, IDA (occurs in nephron tubule epithelium) PMID:21704009
- Spred2 (sprouty-related, EVH1 domain containing 2): involved in, ISS; IEA; ISO
- Dact3 (dishevelled-binding antagonist of beta-catenin 3): acts upstream of or within, ISO
- Sdhaf2 (succinate dehydrogenase complex assembly factor 2): acts upstream of or within, ISO | involved in, IEA
- Mir31 (microRNA 31): involved in, IDA (occurs in epicardium) PMID:23270756; IMP PMID:23270756
- Trim62 (tripartite motif-containing 62): acts upstream of or within, ISO
- Tsc2 (TSC complex subunit 2): involved in, IMP PMID:20813961
- Tgfbr3 (transforming growth factor beta receptor 3): acts upstream of or within, ISO
- Usf3 (upstream transcription factor family member 3): involved in, IBA; IEA; ISO

Genes annotated directly: involved in, IEA; ISO (10):
- Adipor1 (adiponectin receptor 1)
- Ovol2 (ovo-like zinc finger 2)
- Il17rd (interleukin 17 receptor D)
- Spred1 (sprouty-related, EVH1 domain containing 1)
- Epha4 (Eph receptor A4)
- Spred3 (sprouty-related, EVH1 domain containing 3)
- Ldlrad4 (low density lipoprotein receptor class A domain containing 4)
- Sfrp2 (secreted frizzled-related protein 2)
- Spry1 (sprouty RTK signaling antagonist 1)
- Znf750 (zinc finger protein 750)

Genes annotated directly: involved in, ISO (23):
- Dsg2 (desmoglein 2)
- Efna1 (ephrin A1)
- Epha3 (Eph receptor A3)
- Foxa1 (forkhead box A1)
- Foxa2 (forkhead box A2)
- Mad2l2 (mitotic arrest deficient 2 like 2)
- Mark1 (microtubule affinity regulating kinase 1)
- Mir142 (microRNA 142)
- Mir18a (microRNA 18a)
- Mir204 (microRNA 204)
- Mir295-1 (microRNA 295-1)
- Mir295-2 (microRNA 295-2)
- Mir29b-3 (microRNA mir-29b-3)
- Mir29b1 (microRNA 29b-1)
- Mir29b2 (microRNA 29b-2)
- Nkx2-1 (NK2 homeobox 1)
- Ppp2ca (protein phosphatase 2 catalytic subunit alpha)
- Pten (phosphatase and tensin homolog)
- Sfrp1 (secreted frizzled-related protein 1)
- Spry2 (sprouty RTK signaling antagonist 2)
- Spsb3 (splA/ryanodine receptor domain and SOCS box containing 3)
- Vasn (vasorin)
- Vegfa (vascular endothelial growth factor A)

Genes annotated directly: involved in, ISS; ISO (5):
- Dab2ip (DAB2 interacting protein)
- Fbxo11 (F-box protein 11)
- Gsk3b (glycogen synthase kinase 3 beta)
- Hpn (hepsin)
- Kat8 (lysine acetyltransferase 8)

Genes annotated directly: acts upstream of, ISO (5):
Gata3, Mir130a, Mir144, Mir145, Mir202

Further genes annotated to more specific terms (6):
- Fuz (fuzzy planar cell polarity protein)
- Mir19a (microRNA 19a)
- Mir19b1 (microRNA 19b-1)
- Mir19b2 (microRNA 19b-2)
- Nog (noggin)
- Tgfb2 (transforming growth factor, beta 2)

GO term: negative regulation of epithelial to mesenchymal transition
Any process that decreases the rate, frequency, or extent of epithelial to mesenchymal transition. Epithelial to mesenchymal transition where an epithelial cell loses apical/basolateral polarity, severs intercellular adhesive junctions, degrades basement membrane components and becomes a migratory mesenchymal cell.
Identifier: GO:0010719
Parent terms: is a regulation of epithelial to mesenchymal transition; is a negative regulation of cell differentiation; is a negative regulation of multicellular organismal process
Regulates: negatively regulates epithelial to mesenchymal transition
Child terms with annotated genes: negative regulation of cardiac epithelial to mesenchymal transition (5); negative regulation of neural crest formation (1)
